# PAX7 (paired box 7)

Organism: Homo sapiens
Source: ChEA3 tissue library, all tissues
Content: genes co-expressed with the factor in samples of this tissue

Co-expressed genes (300):
KRT40, C1QL2, AC073135.3, LOXHD1, GSC, ADRA1D, PLEKHD1, H2AZ2, IL17RD, MYH3, DMRT3, TSPEAR, RP11-78H18.2, AC006116.14, BTBD17, RP13-16H11.9, MOXD1, NIPSNAP1, RP11-481A20.10, MYH8, MACROH2A2, GRP, KLHL41, PRR32, RPL39P34,
TPTE2, RP11-844G16.1, HMGB1P28, BOC, ATP1B4, CDH23, EPHB3, UGT3A2, RPS15AP38, VAX1, ZIC4, TNNT3, CALML6, DLK1, SPRY1, CPXM1, CTD-2218G20.1, P2RX3, FEZF2, CHRND, CRIPTOP7, RP11-250H24.6, MYL1, CHRNG, LIPI,
CAPN6, RP11-766F14.2, AC007365.4, RP11-114H23.3, RPL17P25, BDP1, WNT7B, TNNC2, RACK1, CLCNKB, ANO2, ACSM6, PGK1, SLC45A1, COL6A6, GPX7, CNN3, RPL31P41, ST6GALNAC5, SLIT2, TSPAN15, TRMT9B, SRL, LHX2, DPYSL4,
RP11-589M4.4, GSTM3P1, RP11-54D18.4, RPL17, HSPB2-C11orf52, DAZAP1, IGSF1, RP11-322E11.1, BNIP3P1, SHISA7, DDAH2, GLI3, FZD3, MYOG, ZIC1, EEF1A1P41, CTD-2086L14.1, RPL6P25, RSPO1, RPL27AP8, BEGAIN, RYR1, KSR1, MYBPC1, DMRTA1,
RP11-160C18.2, BEND5, MYOM3, LMO1, XG, TCAF1, MYL11, EFS, CDON, EFNB1, SMOC1, RP11-57C19.6, GAS1, ZNF219, RPS2P2, MDFI, CLCN5, RPS24, AC069154.4, FAM181B, CA3, SGCA, AC015977.5, PPP2R3A, NKX2-2,
UFSP2, RPL13AP, JAM3, SIX5, SYPL2, SIX3, CDH15, TNNI2, HS3ST4, MYL6B, RPL7AP10, ZNF618, IGFBP2, RPL19P13, SDK1, OBSCN, CCDC8, RPS15A, MAGED2, AC068657.2, RPL13, MYL5, EFNA4, RP11-397E7.1, MDK,
PAX3, NR0B1, AC006461.2, RRN3P3, GUSBP3, ZNF428, ZC3H13, CASQ1, RPL34P26, HMGB1P5, COG7, SCHIP1, RPL6, CTA-215D11.4, COL2A1, H3P6, CNTFR, CACNG1, CTB-16J4.1, ARMC12, RPL12P6, CAVIN4, RP11-83M16.1, ADGRA1, SMO,
RP11-1029M24.1, RPL36AP39, SLN, SMARCD3, RP11-324J13.1, RP13-824C8.2, HSPA4, RNF175, NRM, SMTNL1, RP11-266L9.4, MYADML2, BMPR1A, NEB, DTX3, SMTNL2, ANO8, UNC45B, CELF5, VPS37D, RP11-331F4.1, PPDPF, ATP5MC2, NEU4, AC005786.3,
LHFPL1, ANKRD18DP, RPL17P37, COL21A1, ISYNA1, EIF3F, SOX3, SRPK3, PRR36, HOXD10, RPL7P9, CTXN1, STYXL2, SALL2, RPL7AP71, UBE2E3, BCLAF1P2, RP11-507E23.1, RP11-386G11.11, AC007387.2, EMX2, ZNF461, KMT5C, RPL21P4, RP11-321C24.4,
BARX1, MYF6, PCDHB2, TPM2, E2F6, ADAMTS10, SEMA6C, RP11-232D9.1, SDK2, GMPSP1, SP8, THA1P, KLHDC8B, VGLL2, RP11-403P14.1, KLHL40, RP1-15D7.1, PRR4, VMAC, RP11-100N21.1, PRSS33, PNMA3, ATP2A1, KIF7, ENO3,
WSB1, RP11-231E6.3, HOMER1, RPL5P9, SCN4A, RPL13P, TTYH1, ADARB2, RPL7AP73, RP11-494M8.1, RP11-395C3.1, PRDM16, RPL21P12, DUSP6, CENPV, AC016727.3, PRDX2, RP11-107F6.4, ECI1, RPS15AP40, EIF3L, NRK, KY, NUDT2, SLC22A5,
LRRC18, RP11-67P15.1, MRPS10P1, MAGED4B, CACNB1, MAGEF1, MAB21L3, HNRNPA3P12, TXLNB, SPATS2, ARL9, MYOZ1, RP11-20O24.4, LINGO1, RP11-377K22.2, MCRIP1, RPL18AP2, AC024060.1, MATCAP1, LTBP4, RP11-220I1.4, SMIM11B, PRH2, APOBEC2, RPS20P10
